Organism: Homo sapiens
Source: Harmonizome dataset DisGeNET Gene-Disease Associations
Set type: disease
Association: gene-disease associations curated from genetic association studies
Measurement: genetic association by data aggregation from genome-wide association and other genetic association studies

Genes (13):
- CAV1 (caveolin 1)
- CD274 (CD274 molecule)
- CDKN1A (cyclin dependent kinase inhibitor 1A)
- CDKN2A (cyclin dependent kinase inhibitor 2A)
- EGFR (epidermal growth factor receptor)
- ETS1 (ETS proto-oncogene 1, transcription factor)
- FHIT (fragile histidine triad diadenosine triphosphatase)
- MAL (mal, T cell differentiation protein (MAL blood group))
- MMP13 (matrix metallopeptidase 13)
- MMP2 (matrix metallopeptidase 2)
- PDXP (pyridoxal phosphatase)
- SLC12A9 (solute carrier family 12 member 9)
- SOX11 (SRY-box transcription factor 11)

Gene set: Microinvasive Tumor
Link: https://www.disgenet.org/browser/0/1/0/C0205622
